Organism: Homo sapiens
Source: Enrichr library Rare Diseases GeneRIF Gene Lists
Set type: genes associated with a disease
Resource: https://www.ncbi.nlm.nih.gov/gene/about-generif

Genes (63):
- KIR2DS3 (killer cell immunoglobulin like receptor, two Ig domains and short cytoplasmic tail 3)
- NOTCH1 (notch receptor 1)
- CD52 (CD52 molecule)
- KLRC2 (killer cell lectin like receptor C2)
- NFKB2 (nuclear factor kappa B subunit 2)
- IL10 (interleukin 10)
- MAP3K8 (mitogen-activated protein kinase kinase kinase 8)
- CD226 (CD226 molecule)
- HCST (hematopoietic cell signal transducer)
- IFNG (interferon gamma)
- IL2RA (interleukin 2 receptor subunit alpha)
- LMO2 (LIM domain only 2)
- TYROBP (transmembrane immune signaling adaptor TYROBP)
- CSNK2A1 (casein kinase 2 alpha 1)
- KLRK1 (killer cell lectin like receptor K1)
- KIR2DS2 (killer cell immunoglobulin like receptor, two Ig domains and short cytoplasmic tail 2)
- S1PR5 (sphingosine-1-phosphate receptor 5)
- REL (REL proto-oncogene, NF-kB subunit)
- CXCL8 (C-X-C motif chemokine ligand 8)
- IL18 (interleukin 18)
- CD244 (CD244 molecule)
- TNF (tumor necrosis factor)
- PRF1 (perforin 1)
- FAS (Fas cell surface death receptor)
- MICA (MHC class I polypeptide-related sequence A)
- MS4A1 (membrane spanning 4-domains A1)
- NCR1 (natural cytotoxicity triggering receptor 1)
- IL15 (interleukin 15)
- AURKA (aurora kinase A)
- NCR3 (natural cytotoxicity triggering receptor 3)
- FGF2 (fibroblast growth factor 2)
- PRDM1 (PR/SET domain 1)
- CCL4 (C-C motif chemokine ligand 4)
- VDR (vitamin D receptor)
- TRG (T cell receptor gamma locus)
- NFKB1 (nuclear factor kappa B subunit 1)
- CXCL10 (C-X-C motif chemokine ligand 10)
- KIR2DS1 (killer cell immunoglobulin like receptor, two Ig domains and short cytoplasmic tail 1)
- KIR3DS1 (killer cell immunoglobulin like receptor, three Ig domains and short cytoplasmic tail 1)
- TET2 (tet methylcytosine dioxygenase 2)
- CXCL9 (C-X-C motif chemokine ligand 9)
- STAT3 (signal transducer and activator of transcription 3)
- ITGAE (integrin subunit alpha E)
- CD7 (CD7 molecule)
- BRAF (B-Raf proto-oncogene, serine/threonine kinase)
- CCL5 (C-C motif chemokine ligand 5)
- TRD (T cell receptor delta locus)
- GZMB (granzyme B)
- AIRE (autoimmune regulator)
- DUSP2 (dual specificity phosphatase 2)
- KIR2DL5A (killer cell immunoglobulin like receptor, two Ig domains and long cytoplasmic tail 5A)
- IL15RA (interleukin 15 receptor subunit alpha)
- ASAH1 (N-acylsphingosine amidohydrolase 1)
- STAT1 (signal transducer and activator of transcription 1)
- DNMT3A (DNA methyltransferase 3 alpha)
- KIR3DL1 (killer cell immunoglobulin like receptor, three Ig domains and long cytoplasmic tail 1)
- STAT5B (signal transducer and activator of transcription 5B)
- HSPB1 (heat shock protein family B (small) member 1)
- IL6 (interleukin 6)
- KRAS (KRas proto-oncogene, GTPase)
- TNFAIP3 (TNF alpha induced protein 3)
- FOXO3 (forkhead box O3)
- KLRC1 (killer cell lectin like receptor C1)

Gene set: Large granular lymphocyte leukemia
